Organism: Homo sapiens
Source: miEAA, NPInter mature

microRNAs (1):
hsa-miR-106a-3p

microRNA set: RP5-1092A11.3
